Organism: Xenopus laevis
Source: Gene Ontology annotations
Aspect: molecular function
Evidence codes: IEA electronic annotation

Genes annotated directly (1):
- idua.L (alpha-L-iduronidase L homeolog): enables, IEA

GO term: L-iduronidase activity
Catalysis of the hydrolysis of alpha-L-iduronosidic linkages in dermatan sulfate. Can also hydrolyze alpha-L-iduronosidic linkages in heparan sulfate.
Identifier: GO:0003940
Parent terms: is a hydrolase activity, hydrolyzing O-glycosyl compounds
